Organism: Homo sapiens
Source: Harmonizome dataset Tabula Sapiens Gene-Cell Associations
Set type: cell type
Association: gene-cell type associations by differential expression of gene across cell types
Measurement: gene expression by RNA-seq

Genes (100):
TTN, PRPS2, ENO3, TPM1, PEBP4, MMP11, NRL, HBA2, ZG16B, HBA1, EHHADH, KLK1, CSTB, RAB11FIP3, TCAP, GATM, GHRL, ROM1, TMEM38A, PBLD, SLC25A4, CNFN, ACP5, PKIA, CRYZ,
OBSCN, CRYAB, GSTM3, AKR1B1, ATP1B2, EMC10, PFKP, RASGRF1, LPCAT1, CLIC3, FILIP1, AIPL1, PHYHIPL, LRRK2, PEG10, PKP2, CRYL1, ACTA1, NEB, SLC16A4, GCHFR, ISYNA1, PPP1R12B, SNTA1, C1QB,
FDX1, UPB1, IMPG2, CSF3, HOPX, SERPINE2, PRICKLE1, SOX12, MDH1, PCP4, DENND5B, LRRC49, SC5D, HTN1, DPF3, NEXN, SDK2, SCGB2A1, BANK1, NAT14, CCDC141, RCVRN, PDLIM5, CRYM, STAG3,
HILPDA, SYNGR3, S100A2, BDH2, CCDC28B, TMEM79, ACY3, STAC2, COX6A2, AIM2, TPM2, FASN, SEC61A2, FTL, TESC, ACTA2, COL2A1, CKM, KRT14, MYL9, APOE, LIX1, MORN4, C1QA, IL17RB

Gene set: Eye-b cell
b cell from eye associated with CL_0000236 (Tabula Sapiens)
